Organism: Homo sapiens
Source: Probes & Drugs

Targets (6):
- RORC (RAR related orphan receptor C): biochemical pActivity 5.2
- ALDH1A1 (aldehyde dehydrogenase 1 family member A1): biochemical pActivity 4.6
- FTL (ferritin light chain): biochemical pActivity 4.6
- MAPT (microtubule associated protein tau): biochemical pActivity 4.8
- MAPK1 (mitogen-activated protein kinase 1): biochemical pActivity 4.95
- HTT (huntingtin): biochemical pActivity 5.35

Compound: PD230419
